Gene set: nucleus (part 2 of 3)
Species: Homo sapiens
Database: Harmonizome dataset LOCATE Predicted Protein Localization Annotations
Description: A membrane-bounded organelle of eukaryotic cells in which chromosomes are housed and replicated. In most cells, the nucleus contains all of the cell's chromosomes except the organellar chromosomes, and is the site of RNA synthesis and processing. In some species, or in specialized cell types, RNA metabolism or DNA replication may be absent. (Gene Ontology, GO_0005634)
Link: http://locate.imb.uq.edu.au/searchpages/HumanGO:0005634.shtml
Set type: cellular component
Association: protein-cellular component associations by sequence similarity to localization sequences
Measurement: association by computational motif search

Genes, continued:
ZNF143, ERCC1, TEAD3, LOC389906, KIF19, UBE2J1, ZNF654, GRXCR2, STXBP5, LOC730668, MIS12, NEUROD4, TRIM45, TRIM3, CEP112, ARHGAP40, LENG9, GRAP, RBM42, L3MBTL3, UBA2, SPATA31J1, DUSP8, TNS2, KDM5C,
ZNF853, UNK, MED13L, MAGEE1, ADI1, ZNF563, SREBF1, SURF6, CASP8, LOC646927, FAM74A1, PTPDC1, ANKLE2, RPP25, ESYT1, CDCA2, SELENOV, BCL9L, FAM156A, RASGRP2, DIRC1, HEXIM2, RPS4X, TXLNGY, RBM26,
TXNDC2, ATG4D, KRT27, TRIM65, TMCC3, C22orf15, RNF222, PIK3R5, KCTD8, ZFP62, MRPS2, LOC390998, TFAP2C, DTNB, DTX2, CENPBD1P, FANCM, RPL36AP46, DCP2, KIF25, GADD45G, SMUG1, RNF169, MTMR6, BCAS4,
AKNAD1, GOLGA8J, ZNF586, CAP1, UBE3B, RABGAP1, UBXN11, LINC00922, CNNM4, LOC389895, SP6, CPSF6, AKAP9, KHDRBS3, ZNF595, AURKA, SERF2, FIP1L1, NPAS3, RPL17P6, PI4K2A, H3C1, CITED4, ZNF740, ERG,
FAM50B, ACAP2, POT1, OBSCN-AS1, GRHL2, METAP1D, DRGX, MED7, LEMD1, RRP1B, KIDINS220, PAK1, DUBR, CEP41, UBQLN3, ARHGAP17, CASTOR3P, TBX15, ELAVL3, PDGFRA, CDYL2, TOP3A, HNRNPCL2, LRRFIP1, ARID3C,
ANKRD24, CCNO, SIK3, APBA2, SCARA5, NGRN, CEBPB, EDA, TPGS2, LOC644383, MLLT10, COL4A5, ZRANB2, RSRC2, CHRAC1, CCDC140, TBC1D9, ARHGAP21, NKX2-4, ARID1A, INO80C, NR2F6, GLRX2, LONRF3, TUSC1,
SYCP2L, RUBCN, RCSD1, C19orf53, SPAG4, MLANA, CIPC, GPBP1L1, CTCFL, ZMAT1, DNAJC14, ZNF169, ZNF670, TET3, PPM1J, AJUBA, CACNB1, MNX1, ZNF613, LURAP1L, TRMO, DACT1, GATA4, KDM5D, SOX2,
ANKRD13D, LSM2, RTEL1, PI4KB, WDR4, GEMIN8, KIR2DL5A, RIPK4, AURKC, ZCCHC9, PKP2, PIAS3, CEP57L1P1, DCLK1, KRT16, DHX40, AUTS2, ZC3H3, CHMP2B, MYF6, RNF115, YTHDF3, RAVER2, ANLN, CEP170B,
HEY1, ZBTB10, LOC389842, LOC401410, TOP1, HOXD8, H2AC8, NOL6, ANKRD33, RAX2, HNRNPDL, HIGD1B, HERC6, PACRGL, CLSPN, SMARCA4, ZNF808, ZNF800, MCC, HOXB8, RNF187, KHDRBS2, ADO, PSKH1, HELT,
GOLGA2P5, KIAA1210, SMYD4, DHX37, HERC2, PATL2, ZNF83, SKI, ZNF318, RESF1, SVIL, INCA1, DMTF1, RPA1, GGNBP2, PAXIP1, H2AC6, FAF1, LOC284395, ZNF652P1, WASF4P, CHAT, RCC1L, RASSF4, DOK7,
CCDC97, AKAIN1, FAM90A3, TCERG1L, PRR23A, POU6F2, POP7, FRMD6-AS1, HOXD3, FLG, BEGAIN, CRTC3, PSMA2, HMGA1, FAM222A, ZSCAN5C, HOXD13, TENM1, TAF3, AGAP3, SPEN, FKBPL, LINC01521, DXO, ID1,
CC2D1A, EXOC3-AS1, DISC1, CIMIP5, TRPM6, NONO, PCDH15, RCCD1, DEDD2, PITRM1, GTPBP1, FAM90A12, CD19, TTLL5, KLHL17, GRAMD1B, HDAC1, ZNF668, RRP12, RAX, AGAP1, TRIM6, LRATD1, ANKS1B, DBNL,
SBNO1, LMNB1, SERGEF, KASH5, GSK3A, SOX17, MARK3, NPM1P39, PSORS1C1, ATN1, TRIM56, RBM15, FRY, CAMTA1, TGIF2LY, ZNF530, IGBP1, TRAPPC3, STAC, PIN1, AKAP8L, DTX2P1-UPK3BP1-PMS2P11, RHOXF2B, UQCC6, ZNF280D,
ATF1, H2BC17, NACA2, NELFA, NACA, OVOL1, GPATCH2, COLQ, GBP3, GTF2I, RNF220, MUC16, TNFSF12, LOC391742, TAOK1, PPP1R16A, DDX11L2, FAM231A, MOP-1, TSHZ3, TNFRSF21, LINC03040, CMYA5, TMCC1, ABRACL,
VPS51, LPIN1, LOC647654, SUV39H2, COL2A1, RCAN3, FAM53A, VDR, LOC644277, SNAPC2, PHC2, MSI1, CPEB2, CFAP144P1, FOXE1, DDX31, ZNF75A, PGBDF, SMG6, POU3F3, NEDD4, MRPL43, DLX2, TRIM44, SCHIP1,
TRNAU1AP, PDE1C, ZFAT, SUN5, ASXL3, HMGB3P22, STYXL2, LOC150051, NSD1, CEP192, LINC00639, KANSL1L, DHX8, PRRX1, ANGEL2, TOE1, DENND2A, PCNA, SEC16A, RBM6, FAM27E5, GAGE3, ZNF697, MKRN4P, TAF13,
CHMP4B, NUDC, LINC00205, RBM48, RAI1, FCER2, ERVW-1, FAR2P1, MROH5, ZNF320, ABHD17C, THRB, DIP2C, FMR1NB, NOP2, KNL1, CREB3L3, CDC20, MAP3K1, HDGFL2, MARK1, ZNF212, CENPQ, PLAG1, CAPZA1,
FAM90A16, OSER1, POLR2MP1, LST1, MAJIN, MAGEB6, HNRNPR, TCEAL8, SPATA2, CEP19, SMARCA1, SETMAR, PPEF1, MYCL, COL18A1, TMEM151A, NAT10, ZNF653, LRRC58, TZMP1, DNAAF4, ETS2, ESRP2, ZNF490, CFAP90,
RABEPK, RRM2B, DNAAF11, NFYB, ZNF700, LOC646482, NADK, TRIM75, RGMB, NPAS2, C1orf87, HGS, SFN, HNRNPH3, IL2RG, MARCKSL1, LEMD3, ITSN1, LRRC41, LOC729316, TAF5, RAB11FIP1, MBD3, ALX3, SPMIP6,
ZNF250, TBX2, FBXO42, EPN3, YPEL3, GTF2A1, GET1P1, TRADD, ZNF285BP, ZNF503, TOR1AIP1, ATG4A, C16orf82, HOXD10, MIEF2, PALM, DCAF12L2, TMEM209, HYLS1, KIF21B, TRIM69, TP53BP2, ODAD4, TAF1D, PALLD,
HOXB9, THAP2, CSNK1G2, CBY3, ASB1, RABEP2, TRABD2A, RNF181, FOXE3, RPS14P10, TLNRD1, MTSS2, MCM5, LRRC75B, POTEA, MAGED2, PLPP7, TAOK3, NEUROD6, HMMR, EXOSC5, KRT18, ZNF480, ZBTB7A, SHANK2,
TLE3, NKD2, DBX1, IL15RA, XRN2, JADE2, PRKAA1, UBE2E1, ZNF12, SALL4, TTLL7, BCL7A, TEX264, SHARPIN, ZNF557, ETV6, RGS7BP, MSH6, AGO2, SNRPD2, ZNF816, CETN2, CREBL2, SNPH, IRF2BP2,
RFPL2, BLOC1S3, THSD7B, ZNF556, MEGF11, FAM13A, MEF2A, TRIM29, CDK2AP2, TARS2, H2BC12L, MYOZ1, GRK5, HMHB1, LOC649133, TERF1P5, DNTTIP2, HACD3, ZNF142, KRT19, PLCG2, FOSL2, GRAMD1A, SF3A2, THAP3,
PHF2, LOC441052, VWA3B, ATF6B, CREB3L2, PGBD5, TBPL2, LRRC42, EGR3, MROH7, TRIM34, HNRNPA1P63, PLCD4, ZNF702P, LOC646652, NKX3-2, ZIC5, MATK, LINC00472, ANKRD12, SH2D3C, CEP97, EXOSC6, RIC8A, IPCEF1,
CLEC16A, USP2, ZNF429, CAPS, LOC388813, RXRA, CCDC66, NAB2, AJM1, RBBP6, ESRRG, NUDCD1, TOGARAM2, HNRNPA3P6, URB1-DT, KRT13, LPP, HSF2, LRRC27, EML4, SH3BP5, H1-1, HNRNPKP4, ARHGEF1, LPXN,
HECW2, XRRA1, SFSWAP, SOX4, C16orf78, KLF5, DCP1A, CFAP68, NUDT6, TP53INP2, UTP18, WAPL, KRTAP27-1, RPRD1B, ARID3A, LINC00842, ZFP91, YAP1P1, OBSL1, ZBTB38, LOC285484, PDE6G, BRD8, CCNL1, ASH1L-AS1,
IKZF4, SNCB, LOC645263, ELMO3, PPP1R2C, ARHGAP24, POTEE, ZBTB22, CDCA7, KLF14, SNX22, HNRNPA1, PRDM9, COBL, SHOX2, TSPYL5, RCOR1, MOCS1, PCIF1, FAM229B, TFAP4, ITPRID2, SAFB, ZNF324, VAX1,
RNF4, TSN, SLC4A1AP, SASS6, UBAC2, EME1, ZNRF1, TTC19, FAM162A, PSMB2, MTMR7, RAD17, OAZ1, NR3C1, ZFP57, CCDC85B, FMN2, UBTF, GAGE12G, XRCC4, LRRC37A5P, MKRN3, TCEAL5, INF2, GPRIN1,
LENG8, MAPKAPK2, TFDP3, NKX2-5, SMARCB1, AVEN, EEIG2, RNF5, ZNF70, SOCS2-AS1, SMN1, PIDD1, ESRRA, ZNF778, LYSMD3, SORBS3, BAX, JPH2, MRPL30, KDM6B, ZFR, DYRK1B, ELAVL1, IQCJ-SCHIP1, FRG2B,
SULT1A3, MBLAC1, ZNF826P, ZMYND10, PKIB, FBXL15, STK11, ZFHX3, ELF1, MRPL45P2, RPS8P10, CIRBP, PLAGL1, PRDM14, BAG6, ARFGEF3, TRIM39, FBXO28, POM121L12, MSH5, ZNF599, UBE2E2, TRIM59, C4orf50, CHD8,
NUTM2F, RIMS4, HMGB4, HOMEZ, ZNF627, ADRM1, LDB1, SATB1, SYNJ1, POTEG, ECD, CLK2, TCF21, ID4, GTF2IRD1, COP1, EPAS1, LETR1, AMPD2, C18ORF21, NFIA, ZNF341, ZNF233, LOC441907, TRIM68,
LIMS2, FAM90A6P, GSK3B, SHC4, ZBTB49, DDX53, UBTFL2, SPATS2L, WNK2, SPHK2, SKIL, ZNF703, HDAC6, RP1, HNRNPA3P1, CCDC102B, BAIAP2L1, MSL2, PGR, FAM53B, TSEN2, FBL, GPATCH11, HMGN1, EPB41L5,
STAC2, WNK1, NAP1L3, MUTYH, MYO18B, CDKN2A, RNF17, EAF1, DOK1, CAMSAP3, ARHGEF26, DZIP1, CDT1, TMEM273, LDLRAD1, DMC1, SRSF6, STXBP5L, PPFIA4, PNPLA1, SOWAHC, SPDYE5, SNRNP35, TRABD, ZNF419,
LZTS2, MTHFR, RNF8, SAMD1, NBPF10, KMT5C, PROX2, MED1, RASAL1, KRT3, CEP55, RSBN1L, NUMBL, ORAI2, MYOM3, VIM, CTTNBP2, TNP1, CLK3, SESN3, GSE1, JAKMIP3, EFCAB5, TCERG1, PLEKHN1,
LOC139542, MVB12B, FANCC, NFATC3, H2AP, PLK3, OCEL1, SCNN1A, FAM174C, LOC283914, TRIM52, ATAD3B, NCOR1P2, RNF146, ZNF398, LRRC74BNL, RASEF, GPIHBP1, UNC5A, MFSD12, BAG1, SOCS5P5, INPPL1, SUPT6H, PEX5L,
AFF3, ZNF513, AGO4, CGB1, ZNF594, LOC642423, PLA2G4D, HASPIN, FOSB, STAU2, THAP10, HERC4, CPLX2, CHADL, MAVS, ZNF14, ZNF26, NFX1, LINC01242, ZNF146, LOC644422, PDZRN4, ZNF473, C9orf50, NCOA2,
RARB, ZNF195, PPP1R16B, HIVEP3, DDX46, DRC11L, HNRNPD, PRR25, YPEL2, NUAK1, ZSCAN29, TTC14, NUP210L, ZNF625, ABI3BP, TRAF3IP2, PPP1R18, ZBTB43, ZNF177, LOC644762, PTK2, DENND3, CBX7, DNAJB1, PLEKHO2,
SUSD5, TEX38, ANKRD34C, ARL6IP4, NUF2, MBD3L2, NEUROD2, POTEC, ZNF704, ZBTB26, MECR, LAD1, ANXA8L1, LATS2, EZH2, ZNF345, ZNF701, DHX32, RBFOX1, NUP155, PPFIBP1, ATXN3, TSNAX, TNFAIP1, ULK1,
TRAF1, IP6K3, ZNF223, MS4A14, FAAP100, RPL35P7, NPDC1, ZNF226, LOC142937, PPDPF, HNRNPA1P60, ZNF407, CHMP3, PTTG2, GHRHR, NFKB2, CCDC78, TAF6, TAF11, ABT1, ZNF366, FOXA2, KIF13B, QSER1, ZNF362,
PABPN1, WDR13, RGS19, CFAP184, RABGGTA, CHD3, RPL7AP46, DCTN1, CSNK1D, TBC1D8B, GIGYF2, LOC645321, RGS4, MTCL2, PABPC1L2A, ANKMY2, EBNA1BP2, HNRNPA0, ZNF772, ZNRF2, BRD1, TCF23, ZNF592, TRIM25, SP110,
PKP1, POLD2, ZBTB24, ARHGAP32, LOC389607, CYYR1, YJU2B, PDCD11, TSG101, DUX4L4, TSGA10, KCTD5, CCDC47, NDUFA11, MAPK7, SOCS7, ODAD1, EVL, LOC442060, CREBBP, POLR1F, BRD2, SPINDOC, TRIM8, ZFP14,
CTHRC1, VIPAS39, ANAPC10, PDPK1, ZNF750, BTF3, MFF, PEG3, GPRIN3, POU2F1, UBQLNL, SRSF2, RPS15P9, DDAH2, PLCZ1, LOC401002, GRIP1, ZNF410, UBTFL1, ZNF263, OAS3, RSRP1, KRT17, XRCC3, USP37,
EIF2D, WWP2, LSM14B, MAK16, AHR, GNL1, KIAA1143, NDRG1, DBNDD1, ZNF426, KIAA1217, EPS8L3, ZUP1, TTLL10, LRRC45, LOC649305, AKAP13, DAAM1, ZNF292, PSMB9, EPS8, LOC646471, PPARGC1B, EN2, CLIP2,
ZNF660, TTC31, MRGBP, MLLT3, POU5F1, ARMCX6, SRF, TRIM26, H2BC10, PABPC1L, SOX6, ANKRD20A3P, ZNF774, ZNF251, MEIOC, FOXB1, SLF2, NRAP, ZNHIT1, DNAJC21, U2AF1, RREB1, ALX1, PABIR3, PRPF38B,
ZNF209P, IGKV1OR10-1, ANKHD1, LONRF1, SEPTIN9, FYCO1, LUZP1, ANKRD36C, ZSWIM2, PITPNM3, RYBP, AP3B2, ARHGAP35, ZMAT3, GOLGA8K, CBLC, NFKBIL1, SIM2, LOC284023, ZIM2, XPNPEP2, RUNDC3B, INSM1, ICE2P1, KLF3,
SALL4P7, EID2, ZHX2, BARX2, KANK2, PSMF1, PRODH, TNFRSF13B, KDM3B, FAM181A, HOXA3, GFER, ESCO1, LMTK1, MARF1, RANBP10, CCDC69, EFHD2, NOL4L, MBNL1, ANKRD6, FTSJ3, EIF3B, TSPYL4, TCEAL6,
ZGPAT, MAP7, GOLGA8M, NPM2, RPS26P10, SPATA7, LSM3, RSU1, MAD2L1, OSBPL10, SESN2, BHLHE23, ROCK1, CBX5, UTP11, TTLL8, RBM19, CFAP276, FUBP1, FOS, FAM153CP, TRIT1, ATMIN, FTSJ1, FUNDC2,
ZNF385A, PQBP1, RIMBP3, TYK2, ATF4, SOX13, HMX1, ZFP3, PLEKHS1, PSMA8, MED4, LINC01235, PPP6R3, STX16, BRD7, GTF3C2, SPRY4, TPRXL, LRRC77P, PSMA3, ZNF791, LOC646588, ARIH2OS, PHIP, SUGP2,
NUP133, KLF9, THAP1, CCM2, OTUD5, RAPH1, TRIM33, FOXR1, LOC646778, ZNF256, SNCAIP, MIS18BP1, ZKSCAN4, ANK2, C11ORF48, CHCHD2P10, ELF2P4, ZCCHC3, KIF3C, ZCCHC4, USP6NL, PAGE3, CPSF7, DDX55, MCRS1,
RANBP9, EXOSC10, ELF5, ABLIM2, DNAAF8, UBQLN1, DAP, AKAP12, SLC27A3, COL23A1, BRPF1, GTF2H2, ROCK2, ZNF117, DENND1C, IFT140, MICAL1, NOC2L, TSC22D3, PNPLA7, METTL4, RTL5, MAGEB2, ELK1, SEPTIN1,
USP6, MYO9B, LHX5, RPL34P34, SHCBP1L, PCP4L1, DUSP9, LRRC61, AJAP1, TFDP2, MYO15B, EXD1, KRT20, NECAP2, FLJ32255, NLRC3, PRRC2C, THUMPD1, SYNRG, TNFRSF25, IFI16, RPL18AP6, NCF1, NPEPL1, MCM3,
ZNF862, DMAP1, MCRIP2, DENND1A, TNFRSF10B, GOLGA2, SPRTN, TNKS2, SF3B3, DHX15, NBPF6, LRRC14B, NCKIPSD, NR2F2, WDR76, FES, FOXI1, CCDC59, POLR3E, PRM3, MTNAP1, HOXD12, RASSF10, STRA6, PMF1,
SECISBP2, JPH4, SYNPO2, RPS26P8, IRF1, SRRT, RBM15B, PRRT2, TREX1, POU2AF2, DIAPH3, BAIAP2L2, MYBPH, PCYT1B, SPAG8, ARHGAP10, SKIDA1, YY1AP1, C11orf58, LDB2, CCER1, CREB3L4, ZNF484, NIBAN3, CAV2,
TRANK1, MIDN, OPLAH, WTAP, KCTD13, RLN3, ARHGEF15, ERCC2, BNIP3L, ZNF649, TXNDC11, NHLH1, SPANXN5, NEFL, FCHSD1, TEKTL1, RORC, NHSL2, DSG3, PUSL1, UPF3B, SSX3, NFIA-AS1, BRPF3, LINC00469,
KLF6, TAF10, NR2E3, CCNY, STX12, SNURF, CIMIP2C, OGFRP1, RNGTT, VASH1, DNAAF3, LHFPL3-AS1, TBC1D16, PAX5, NRDE2, SMC4, PRR23B, ALKBH4, RRP7A, PIM3, ISL2, TMA16, PSMD9, LOC646227, VCY1B,
KRT6B, SHC1, VCX2, KIF21A, DDX18, CCDC77, IRX5, LMNTD2, BORCS7, ZC3H12B, BAZ1B, ATP23, ZIC2, HNMT, POLA1, NHSL1-AS1, CCDC85A, C1orf210, ZHX3, CXXC4, ZNF596, WIPF2, SRP68, FIGLA, TRAF3IP3,
UBE2E3, FOXO3, NCKAP5L, LOC100506127, SCAND2P, NHSL1, ASPH, CDC25C, LRRFIP2, FAM117A, CXXC1, CCDC144BP, NUP42, USP28, PCF11, ESF1, PRR23E, KCNAB3, ZBTB2, CNKSR2, RBM24, SPATA31D5P, MRTFB, BEND6, IHO1,
FZR1, KDM2A, VAX2, DROSHA, NOAZFP, AHDC1, TSPOAP1, LEUTX, GTF3C5, AEN, ITPKB, ZC3H7A, TACC2, FAM27E2, C1orf116, COMMD3-BMI1, LINC00615, ZIC4, WDR81, DICER1, WIPI1, KRCC1, DDX3X, GTF2IRD2, TLE1,
NAP1L6P, ASH1L, TEX13A, TRERF1, CTNND2, FCGBP, TIAL1, TRMT1L, PSMD12, PRICKLE1, MKS1, SEBOX, SIRT2, FAM13B, ZNF493, ZNF441, ZNF600, RBFOX2, ABRA, HNRNPA1L3, ETV4, AIRE, ZNF761, CRIP1, JARID2,
DCAF8, SLA2, MED19, SOWAHD, POLDIP3, KIAA0513, LOC402175, CBX2, GPRASP2, SOX9, FAM204A, HDGFL3, ZNF687, TM7SF2, NUCB1, CCPG1, URI1, KDM4A, PSRC1, IFFO1, AAK1, BEX3, PRKACA, COL6A2, KRTAP19-5,
ALAD, GOLGA8N, CD209, DUSP4, LINC02817, UVSSA, HTATSF1, AGBL2, MBP, NUP50, TJP1, GRID1, SOX14, MGC39545, FKBP15, TK2, ZNF181, SRSF4, PTCH1, TPPP, CNBP, LOC339529, RUNX1, EID2B, IGSF9B,
OTUD4, TP53AIP1, DUSP10, CAPZB, TBATA, MICALL1, TBCK, LOC401703, MAP3K21, LOC102725135, ZNF84, LOC393078, DDN, C16orf90, MYH14, DPPA4, THRA, H1-3, COL28A1, IER3, MVD, KCTD10, ARHGEF37, KRT6A, BEAN1,
CREB1, IKBKG, TRIM6-TRIM34, RNFT1, VGLL2, BRMS1L, HJURP, SPAG5, KLHL34, RGL3, HOXC8, SH3RF2, SCAPER, ZSCAN4, GPKOW, MID2, ZNF33B, H2AB1, USP1, ZNF655, MSH4, GRHL1, YLPM1, LINC00239, ATAD2B,
TFG, ARPP21, CMTR1, RBMXL3, ZNF92, DUX4L11, HNRNPH2, TFAP2B, DCTPP1, ZNF699, TAFA2, MIDEAS, UHRF1, CEP104, LOC648987, PARPBP, LOC647145, GOLGA6D, SENP3, ZNF267, LOC645139, HBP1, PTMS, LOC645752, HNRNPK,
ARHGEF17, DNAAF1, PHF14, UBALD1, FAM220A, MDFIC, GASK1A, ZNF876P, CCNP, POLE, PDE7B, POTEM, PLEKHD1, RNF166, ASMTL-AS1, MCM3AP, TNIK, NEDD4L, LIMK2, PDGFA, CFAP20DC, UBR2, NEU3, KLRG2, ALKBH1,
TXLNA, MCM10, NBPF20, LRP1, MPHOSPH8, TGIF2, VSIR, LOC102724631, ZNF8, HOMER2, HMBOX1, ERCC6, IRAG1, TMEM51-AS1, SART1, CELF5, SYDE1, COL9A3, KAT14, DUS3L, ANKRD60, RBMY1GP, HIF3A, DYNLT4, UCKL1,
PLEKHA6, GRAMD2A, PROSER1, BCLAF3, ATG9A, ZNF136, NRF1, FCAR, NSD3, RUFY3, NUMB, LY9, TP53INP1, GLIS3, FBXO40, ZNF417, COL21A1, PIN1P1, GOLGA2P7, GOLGA6L4, ARHGEF3, STPG4, DPP6, C9orf153, AXIN2,
RPF2, NUDT4, DOCK5, ACBD4, FOXD4L6, ELOA2, FAM217B, CCDC149, BID, SAPCD2, C9orf85, HOXB4, R3HDM4, MPP1, TRA2B, LOC649238, SPANXN2, RIMBP2, LOC644006, DLX4, GARIN4, H2AC11, SPDYE1, FAM8A1, USP17L2,
ARIH2, PIERCE1, PKMYT1, HNF1A, ULK4, NUTM2B, FHL3, MYRF, POU4F1, SMAGP, IRS1, TPD52L3, PAX8, LOC642730, ZNF408, TEX36, ZNF747, PPP1R3E, REM1, C6orf141, RBM39, ATG16L2, KIF14, LARP7, C1orf226,
BAZ1A, VPS37B, TADA2A, RNF157, SCML2, STMND1, SOX10, ASCL3, KDM2B, DAZ4, HNRNPA2B1, STK32C, MYLK3, PLCL2, TBXT, RPS26P15, ZXDC, ANKS3, SPIB, CDYL, GLS2, MAGEA5P, LMO4, NIPBL, TSHZ1,
HMGN2P6, ZEB2, FAM228A, CBLB, NUDT10, CALCOCO1, METAP2, FGD5, TTLL4, AAR2, SMAD7, EFNB2, MED9, EBF3, ALKBH5, PAX4, APLF, H1-5, TCF3, NANP, CALD1, FLJ22184, HS6ST2, HNRNPA1P20, SSX2,
FBXO38, FAM117B, TELO2, PKP4, CLMB, ESPNP, TREX2, SH3BGRL, SATB2, EIF4EBP3, COX19, ZMYND11, ZNF277, RBM20, ZFAND6, VGLL1, DHDDS, TP53TG5, OPALIN, LOC643438, DLG2, PTP4A3, RALYL, ERCC4, ZMYM3,
RNF135, RPS19, LSM10, NDEL1, PLEC, CENPV, TUBGCP5, PTPRF, EIF3D, ZNF74, DCDC1, PRKRIP1, BRF2, FCHSD2, ZNF845, MAD2L1BP, LHX8, ZNF775, DENND1B, UBTFL6, NYNRIN, ZNF559, ZNF24, R3HDM1, KBTBD7,
RHNO1, POU2AF1, TAF6L, ARHGEF12, DOK6, H2BC9, SET, RAD51C, IKZF1, NSUN4, LOC642361, DLGAP1, PBX3, TYMSOS, NFIB, WASH5P, TNRC18P1, HAND1, IK, KCNQ2, CCM2L, POU3F1, ASTN1, C11orf52, PHF12,
FAM169A, PPP5C, LOC644584, C19orf33, NPM1, ZNF496, POLR1H, KRT126P, RECQL4, LRFN4, DPYSL2, RNF151, MED14, CHAF1A, UQCC5, TC2N, UBA1, ZNF630, NAPRT, DTX4, GOLGA6A, CAPN15, RNF34, DACH1, LIG1,
SNAI3, REDIC1, RNF43, FOXC1, DENND4C, CBLL1, PLEKHG3, ZNF254, SNAI1, LOC646626, GET3, PBRM1, LMNA, TSGA13, ABTB1, HDAC10, FAM90A23, SSRP1, LSP1, XPNPEP3, SPATA3, POP1, MYOD1, LINC01011, SEPTIN12,
MIB2, POLR3K, CFAP74, SHROOM2, SHFL, PHACTR1, ZFPM2, RRP36, RNF113A, MTA2, AFG2B, NPW, FOXP1, LIN7B, TNK2, KLF16, SIK2, NSMCE3, TERF2IPP1, C3orf62, WBP1, FHL5, PPP6R2, ASAP1, EPHB6,
KIFC1, PARP15, CDC5L, MIA3, ATF7IP2, PHETA2, ANKRD10, RPRD1A, ZNF76, FAM133B, SAP18, PAPOLB, BHLHE41, ATAD5, ZNF579, SRMS, SMTNL1, E2F4, ETS1, RRAD, TOPBP1, FNBP4, LATS1, AGO1, CAP2,
SRSF8, ZBTB46, FBXW4, MAGI2, RFX4, RAB44, WHR1, C14orf93, PDCD6, MAEL, MAST4, LEMD2, PRP4K, LINC00526, REXO1L5P, CDKL5, KLF7, MYRIP, COL5A1-AS1, TSEN54, LOC643373, ID2, BATF3, CACNA1A, LOC283683,
LIN37, COL9A1, ZBTB34, NKAPP1, ECE2, DNAJC7, ZNF44, PAWR, CEP164, CA7, MAGEH1, MYT1L, CITED1, EIF4H, BDP1, SPI1, ZBED4, BIRC7, SATL1, CUEDC1, BORCS6, MYT1, ARHGEF4, TSSK6, BEND4,
DLG1, SHE, CHD2, ATF7IP, SPECC1, MRPL10, PSPC1, MED28, ANKRD36B, TCP11L1, KATNB1, SSX8P, ESYT2, CBX8, TBR1, HOXB13, CHD7, PAX6, CORO1A, PLPPR3, RPS28P9, IMP4, ZMYM1, WDR46, PYM1,
DAZAP1, NPAS1, TESPA1, ILKAP, ZNF354B, SHC2, LIN9, SPO11, INKA2, PRKDC, CHIC1, PHOX2A, ELAVL2, COL19A1, PXK, ELOA, FAM182A, UCK2, HES4, CACTIN, SMN2, HMGN2P16, ZC2HC1B, TBPL1, SETDB2,
SRBD1, ZC3H11A, ZNF382, CFAP91, TMEM131, SRSF3, KLHL13, FOXN3-AS1, CCDC186, PIWIL4, WASF1, GATA3-AS1, C1orf94, PAK6, ARHGAP4, MNT, CCDC124, SIX4, CLEC7A, LRCH1, RPS27P10, C2CD2, NEK1, LGR6, AUNIP,
FMN1, MSL3B, CDC14A, ILF2, ZNF672, BPTF, ZNF182, FRS3, ARHGEF2, CFAP44, APP, ALKBH3, PIN4, ZNF688, FXYD2, NOP14, C11orf91, ZCCHC24, DTNBP1, ELP2, EPSTI1, C1orf141, CHAF1B, ARHGAP30, DUSP3,
MBD6, GPATCH2L, PIAS1, SRSF11, PAGR1, ILF3, EBF1, TSPY1, LOC340089, RIPPLY3, ZBTB45, SMTNL2, MAP7D3, DNAJB2, ZNF597, WDHD1, ZC3H10, KRT5, CLK4, RUBCNL, DDX42, KRT7, AATF, LINC01189, GAR1,
FANCA, NBEAL2, DDX23, URAD, CCDC198, CHMP5, CCDC28B, KAT2A, POLR1C, REPS2, ZNF174, ZNF773, HSPA8P14, SOX12, MDM4, LINC01599, PLEKHG7, TRIM46, PRPF6, BRSK2, UBAP2L, CCNB2, CELF2, NLRP12, MED29,
MUC12, CIMIP2A, VCF2, SLC12A8, CCDC190, HOXA5, ZNF180, MEOX1, CTF1, ATG10, DMTN, TUBGCP4, SCAF1, PPP1R2, RSPH4A, CSNK1G2-AS1, MATCAP1, SF3A1, RPH3AL, GRHL3, KCTD3, GOLGA6L9, SCAF11, UBE2D4, SACK1A,
LINC00328, BEND3, VCX3B, HAGHL, CBFA2T2, MAD2L2, SMARCAD1, RAD54L2, ANKRD36, RILP, FAM89A, KIAA1958, ETV1, TBL1X, MEIG1, ZNF572, HDGFL1, GRAMD4, ASXL2, KCTD15, TRIM10, DNAJB12, FAM47A, MIR4453HG, TBX19,
ZNF385D, MZT2B, LLGL2, C11orf96, TJP2, WTIP, DTNA, RNF112, MSANTD1, ESPNL, PMS1, CCAR2, MAGEB4, PIMREG, SNRPD1, ISL1, DEPDC4, NAB1, GNPTAB, CACYBP, LOC643542, LARP4, ZCRB1, STPG1, CNOT4,
RNF20, COL16A1, ZNF335, TSLIG3A, ZNF281, ZNF273, TDRD5, TJP3, USP17L3, HOXA11, ZFP36, RNF31, ENTR1, STK36, FLJ45513, NUDT3, SH2B1, CARMIL3, FAN1, KIF24, EPS15L1, PEPD, ZBTB8A, CEBPG, GGN,
WBP11P1, SP5, HMGN2P25, TBX18, FAM90A11, TAL2, DAB1, FBXO27, SLC12A2-DT, SGK2, TPM1, ETV7, PARP1, LOC653071, BRAT1, DSN1, ZNF365, NALCN, EVA1B, UBE4B, C5orf63, MAML2, NRG2, GCM1, XRCC6P2,
KRT1, TSKS, TRMT6, ATG9B, NSUN5P2, KCTD9, NR1H2, LNX2, LRRC10B, STPG3, TIGD7, BHLHE40, MAGEA12, FAM90A7, BASP1P1, C3orf18, SETP20, RAD51B, POLD1, C7orf57, LOC646719, PRCC, TEX26, ZNF202, FOXL2,
MID1, SRCIN1, SYNE2, TRIM72, NFE2L1, FEV, FBXO10, ZNF28, WDR24, ZNF566, IL16, PARN, TOMM34, MAGEA8, PRR16, TTC24, CORO1B, SHF, LIG4, MYH6, SPDL1, RUNX1T1, KCNQ5, RBMY1F, PIP5K1B,
TNXB, MAML3, HAND2-AS1, ANKIB1, SFI1, SORD2P, POLR2J, THAP11, FAM90A4P, KLF8, NKX3-1, HIC2, HNRNPA1P35, IQCF1, SNRPC, ZFP41, KPTN, TBC1D9B, GYG2, RIBC2, REXO1, TEX9, FIZ1, RPS26P35, NEK8,
ARMC5, MPND, COIL, SEMA6D, CITED2, ZSCAN2, MITF, RASL12, MBD5, CCDC85C, LINC02908, PRR15, CAPRIN2, YBX1, ROBO3, MEIS3, APBB3, DPPA3, RFC1, TRIM36, ZNF219, SPATA31C1, RNPS1P1, GAGE8, ANKMY1,
PDLIM2, DENND2D, MIR1-1HG, NPM1P28, MCM6, LRRK1, PRICKLE2, HIVEP1, CPTP, CETN1, BMAL1, RAB11FIP4, DNAJB9, CCDC27, IKBKE-AS1, ZPR1, MLH1, IRF6, ZCCHC13, TCEAL7, TCP11L2, REST, RFX7, LOC643486, ZNF764,
TIRAP, SNRPEP2, PRKN, USP45, WBP2NL, SHB, PPM1B, KHNYN, ZC3HC1, GAREM2, RIMBP3C, ZNF585B, FAM231D, PPP3CA-DT, CENPVL2, ZFHX4, AMOTL2, GAS6, TMEM278, GGT7, SMAD5, PARP4, PRPF8, NUTM1, RNF10,
GTF2H2B, MINDY2, AKAP11, REPIN1, ZNF835, POLR2F, SLC25A37, TMEM214, H1-9P, BICDL2, ZNF235, LOC401320, ZNG1E, BTK, RNF44, DBN1, MSH2, LZTS1, ZNG1F, BAK1, TAMALIN, NKX6-2, NME5, ZNF618, RFX1
